# septin ring

Organism: Rattus norvegicus
Source: Gene Ontology annotations
Aspect: cellular component
Evidence codes: IBA biological aspect of ancestor; IEA electronic annotation; ISO sequence orthology

A tight ring-shaped structure that forms in the division plane at the site of cytokinesis; composed of members of the conserved family of filament-forming proteins called septins as well as septin-associated proteins. This type of septin structure is observed at the bud neck of budding fungal cells, at the site of cell division in animal cells, at the junction between the mother cell and a pseudohyphal projection, and also within hyphae of filamentous fungi at sites where a septum will form.

Genes annotated directly (2):
- Septin7 (septin 7): is active in, IBA | located in, ISO
- Septin6 (septin 6): is active in, IBA | located in, IEA; ISO

Genes annotated directly: is active in, IBA (11):
- Septin1 (septin 1)
- Septin10 (septin 10)
- Septin11 (septin 11)
- Septin12 (septin 12)
- Septin14 (septin 14)
- Septin2 (septin 2)
- Septin3 (septin 3)
- Septin4 (septin 4)
- Septin5 (septin 5)
- Septin8 (septin 8)
- Septin9 (septin 9)

Identifier: GO:0005940
Parent terms: is a septin cytoskeleton; part of cytoskeleton; part of cell cortex
